# nucleotide transmembrane transporter activity

Organism: Homo sapiens
Source: Harmonizome dataset GO Molecular Function Annotations 2015
Set type: molecular function

Catalysis of the transfer of a nucleotide, any compound consisting of a nucleoside that is esterified with (ortho)phosphate, from one side of a membrane to the other. (Gene Ontology, GO_0015215)

Genes (17):
- SLC35B4 (solute carrier family 35 member B4)
- SLC25A42 (solute carrier family 25 member 42)
- SLC35A3 (solute carrier family 35 member A3)
- SLC25A33 (solute carrier family 25 member 33)
- SLC25A36 (solute carrier family 25 member 36)
- SLC35B1 (solute carrier family 35 member B1)
- SLC25A24 (solute carrier family 25 member 24)
- SLC35D1 (solute carrier family 35 member D1)
- ABCC11 (ATP binding cassette subfamily C member 11)
- SLC35D2 (solute carrier family 35 member D2)
- SLC35B2 (solute carrier family 35 member B2)
- SLC35A2 (solute carrier family 35 member A2)
- SLC25A6 (solute carrier family 25 member 6)
- SLC25A17 (solute carrier family 25 member 17)
- SLC25A19 (solute carrier family 25 member 19)
- SLC35A5 (solute carrier family 35 member A5)
- SLC35A1 (solute carrier family 35 member A1)

Link: http://amigo.geneontology.org/amigo/term/GO:0015215
